Gene list: intermittent claudication
Species: Homo sapiens
Database: Harmonizome dataset DISEASES Text-mining Gene-Disease Association Evidence Scores
Set type: disease
Association: gene-disease associations from automated text-mining of biomedical literature
Measurement: association by text-mining

Genes (114):
- SELP (selectin P)
- PEX19 (peroxisomal biogenesis factor 19)
- ACE (angiotensin I converting enzyme)
- CRP (C-reactive protein)
- VWF (von Willebrand factor)
- CYP2A13 (cytochrome P450 family 2 subfamily A member 13)
- LSS (lanosterol synthase)
- PTGIR (prostaglandin I2 receptor)
- TOE1 (target of EGR1, exonuclease)
- PPBP (pro-platelet basic protein)
- SERPINC1 (serpin family C member 1)
- TCHP (trichoplein keratin filament binding)
- CCDC34 (coiled-coil domain containing 34)
- PDE3A (phosphodiesterase 3A)
- FGF2 (fibroblast growth factor 2)
- CELA2A (chymotrypsin like elastase 2A)
- PLG (plasminogen)
- ITGA2 (integrin subunit alpha 2)
- AGXT2 (alanine--glyoxylate aminotransferase 2)
- APOB (apolipoprotein B)
- ALB (albumin)
- DCLRE1C (DNA cross-link repair 1C)
- KIR2DS4 (killer cell immunoglobulin like receptor, two Ig domains and short cytoplasmic tail 4 (gene/pseudogene))
- SLC36A1 (solute carrier family 36 member 1)
- SLC15A1 (solute carrier family 15 member 1)
- PLAT (plasminogen activator, tissue type)
- CYP2A6 (cytochrome P450 family 2 subfamily A member 6)
- LATS2 (large tumor suppressor kinase 2)
- F2 (coagulation factor II, thrombin)
- RND1 (Rho family GTPase 1)
- SELE (selectin E)
- HMGA2 (high mobility group AT-hook 2)
- NDUFS4 (NADH:ubiquinone oxidoreductase subunit S4)
- GET1 (guided entry of tail-anchored proteins factor 1)
- FCF1 (FCF1 rRNA-processing protein)
- APOA1 (apolipoprotein A1)
- PRAMEF6 (PRAME family member 6)
- PF4 (platelet factor 4)
- INS (insulin)
- ICAM1 (intercellular adhesion molecule 1)
- SERPINF2 (serpin family F member 2)
- SERPINE1 (serpin family E member 1)
- KCNMA1 (potassium calcium-activated channel subfamily M alpha 1)
- MLX (MAX dimerization protein MLX)
- F3 (coagulation factor III, tissue factor)
- ARHGEF7 (Rho guanine nucleotide exchange factor 7)
- ASPSCR1 (ASPSCR1 tether for SLC2A4, UBX domain containing)
- GPR17 (G protein-coupled receptor 17)
- NT5C1A (5'-nucleotidase, cytosolic IA)
- VEGFA (vascular endothelial growth factor A)
- CREB1 (cAMP responsive element binding protein 1)
- DDAH2 (DDAH family member 2, ADMA-independent)
- BLVRA (biliverdin reductase A)
- THBD (thrombomodulin)
- TCF12 (transcription factor 12)
- USP9X (ubiquitin specific peptidase 9 X-linked)
- PFKM (phosphofructokinase, muscle)
- CAMP (cathelicidin antimicrobial peptide)
- AP1M2 (adaptor related protein complex 1 subunit mu 2)
- CREM (cAMP responsive element modulator)
- PCSK6 (proprotein convertase subtilisin/kexin type 6)
- ITGB3 (integrin subunit beta 3)
- DYNC1I2 (dynein cytoplasmic 1 intermediate chain 2)
- RUNX3 (RUNX family transcription factor 3)
- SLC9A3 (solute carrier family 9 member A3)
- TAF1 (TATA-box binding protein associated factor 1)
- SEPTIN2 (septin 2)
- AP2M1 (adaptor related protein complex 2 subunit mu 1)
- RSPO1 (R-spondin 1)
- VCAM1 (vascular cell adhesion molecule 1)
- PPCS (phosphopantothenoylcysteine synthetase)
- APOH (apolipoprotein H)
- COG2 (component of oligomeric golgi complex 2)
- IL6 (interleukin 6)
- DDAH1 (dimethylarginine dimethylaminohydrolase 1)
- FYB1 (FYN binding protein 1)
- ITGAM (integrin subunit alpha M)
- CD63 (CD63 molecule)
- PTK7 (protein tyrosine kinase 7 (inactive))
- BRAF (B-Raf proto-oncogene, serine/threonine kinase)
- ETV3 (ETS variant transcription factor 3)
- MRI1 (methylthioribose-1-phosphate isomerase 1)
- BBC3 (BCL2 binding component 3)
- MYDGF (myeloid derived growth factor)
- RPIA (ribose 5-phosphate isomerase A)
- MB (myoglobin)
- LPL (lipoprotein lipase)
- LPA (lipoprotein(a))
- FES (FES proto-oncogene, tyrosine kinase)
- KLK15 (kallikrein related peptidase 15)
- NME1 (NME/NM23 nucleoside diphosphate kinase 1)
- MARK3 (microtubule affinity regulating kinase 3)
- TNFRSF11B (TNF receptor superfamily member 11b)
- ARRB2 (arrestin beta 2)
- APOA4 (apolipoprotein A4)
- EMP1 (epithelial membrane protein 1)
- PYGB (glycogen phosphorylase B)
- SELENBP1 (selenium binding protein 1)
- PYGL (glycogen phosphorylase L)
- TREM1 (triggering receptor expressed on myeloid cells 1)
- OR10K1 (olfactory receptor family 10 subfamily K member 1)
- CD59 (CD59 molecule (CD59 blood group))
- CEACAM8 (CEA cell adhesion molecule 8)
- CASK (calcium/calmodulin dependent serine protein kinase)
- SAA1 (serum amyloid A1)
- POLI (DNA polymerase iota)
- PYGM (glycogen phosphorylase, muscle associated)
- CCL2 (C-C motif chemokine ligand 2)
- CCKAR (cholecystokinin A receptor)
- CD40LG (CD40 ligand)
- NONO (non-POU domain containing octamer binding)
- EDN1 (endothelin 1)
- GP9 (glycoprotein IX platelet)
- BCS1L (BCS1 ubiquinol-cytochrome c reductase complex chaperone)
